decreased circulating leptin level
Rattus norvegicus, Rat Genome Database, Mammalian Phenotype annotations

less than the normal blood concentration of the peptide hormone secreted by white adipocytes and believed to regulate food intake and energy balance

Identifier: MP:0005668
Synonyms: hypoleptinaemia; hypoleptinemia; reduced circulating leptin level
Parent terms: is a abnormal circulating leptin level; is a decreased circulating hormone level

Genes whose perturbation gives this phenotype (3):
- Bscl2 (BSCL2 lipid droplet biogenesis associated, seipin): PMID:25934999
- Ghsr (growth hormone secretagogue receptor): PMID:19931319
- Pmch (pro-melanin-concentrating hormone): PMID:23555928; PMID:19934402
